GO term: uracil transmembrane transporter activity
Species: Macaca mulatta
Database: Gene Ontology annotations
Description: Enables the transfer of uracil, 2,4-dioxopyrimidine, from one side of a membrane to the other.
Identifier: GO:0015210
Parent terms: is a pyrimidine nucleobase transmembrane transporter activity
Aspect: molecular function
Evidence codes: IEA electronic annotation

Genes annotated directly (2):
- SLC29A2 (solute carrier family 29 member 2): enables, IEA
- SLC29A3 (solute carrier family 29 member 3): enables, IEA
